histone H3K4 demethylase activity
Saccharomyces cerevisiae S288C, Gene Ontology annotations

Catalysis of the removal of a methyl group from a modified lysine residue at position 4 of the histone H3 protein.

Identifier: GO:0032453
Synonyms: histone demethylase activity (H3-K4 specific); histone demethylase activity (H3K4-specific); histone H3-K4 demethylase activity; histone H3-methyl-lysine-4 demethylase activity
Parent terms: is a histone H3 demethylase activity
Child terms with annotated genes: histone H3K4me/H3K4me2/H3K4me3 demethylase activity (1)
Aspect: molecular function
Evidence codes: IDA direct assay; IMP mutant phenotype

Genes annotated directly (1):
- JHD2 (histone demethylase): enables, IDA PMID:17310254; IMP PMID:17310254; IMP PMID:17369256
